Disease: methylcobalamin deficiency type cblE
Species: Homo sapiens
Database: GenCC gene-disease validity submissions
Identifier: MONDO:0009354

Genes (1):
- MTRR (5-methyltetrahydrofolate-homocysteine methyltransferase reductase): definitive (autosomal recessive, ClinGen) PMID:10484769 PMID:11466310; strong (autosomal recessive, Labcorp Genetics (formerly Invitae)) PMID:236270 PMID:15714522; supportive (autosomal recessive, Orphanet) PMID:20301503; definitive (autosomal recessive, G2P) PMID:9501215 PMID:12555939; 2 more
